# hypertension (part 1 of 2)

Organism: Mus musculus
Source: Alliance of Genome Resources disease annotations
Further genes annotated only to more specific terms: 322
Evidence codes: IEA electronic annotation; TAS traceable author statement

An artery disease characterized by chronic elevated blood pressure in the arteries.

Associated genes (473):
- Serpina1a: marker via orthology, IEA based on SERPINA1 (Hsa)
- Xdh: marker via orthology, IEA based on Xdh (Rno) | implicated via orthology, IEA based on XDH (Hsa), Xdh (Rno)
- Pon1: implicated via orthology, IEA based on PON1 (Hsa)
- Klk1b3: implicated via orthology, IEA based on KLK1 (Hsa); IEA based on KLK1 (Hsa), Klk1b3 (Rno) | marker via orthology, IEA based on Klk1 (Rno)
- Tfpi: marker via orthology, IEA based on Tfpi (Rno)
- Adora1: implicated via orthology, IEA based on ADORA1 (Hsa), Adora1 (Rno)
- Agt: marker via orthology, IEA based on Agt (Rno) | implicated via orthology, IEA based on AGT (Hsa); IEA based on AGT (Hsa), Agt (Rno)
- Prkcb: implicated via orthology, IEA based on Prkcb (Rno)
- Scnn1a: marker via orthology, IEA based on Scnn1a (Rno)
- Hspa8: marker via orthology, IEA based on HSPA8 (Hsa)
- Bdkrb2: implicated via orthology, IEA based on BDKRB2 (Hsa) | marker via orthology, IEA based on Bdkrb2 (Rno)
- Slc2a1: marker via orthology, IEA based on Slc2a1 (Rno)
- Tac2: marker via orthology, IEA based on Tac3 (Rno)
- Kif6 (kinesin family member 6): implicated via orthology, IEA based on KIF6 (Hsa)
- Invs: implicated via orthology, IEA based on INVS (Hsa)
- Gch1: implicated via orthology, IEA based on GCH1 (Hsa); IEA based on GCH1 (Hsa), Gch1 (Rno) | marker via orthology, IEA based on Gch1 (Rno)
- Gck: implicated via orthology, IEA based on GCK (Hsa)
- Fabp3: implicated via orthology, IEA based on FABP3 (Hsa)
- B2m: marker via orthology, IEA based on B2M (Hsa)
- Scnn1b: marker via orthology, IEA based on Scnn1b (Rno)
- Slc9a3 (solute carrier family 9 (sodium/hydrogen exchanger), member 3): implicated via orthology, IEA based on Slc9a3 (Rno)
- Rad51: implicated via orthology, IEA based on Rad51 (Rno)
- Mov10: implicated via orthology, IEA based on MOV10 (Hsa)
- Igf1: marker via orthology, IEA based on Igf1 (Rno); IEA based on IGF1 (Hsa)
- Pik3r1: implicated via orthology, IEA based on Pik3r1 (Rno)
- Col6a3: implicated via orthology, IEA based on COL6A3 (Hsa)
- Atp2b1: marker via orthology, IEA based on Atp2b1 (Rno)
- Abo: implicated via orthology, IEA based on ABO (Hsa)
- Glce: implicated via orthology, IEA based on GLCE (Hsa)
- Ep300: marker via orthology, IEA based on Ep300 (Rno)
- Klk1b11: marker via orthology, IEA based on Klk1 (Rno) | implicated via orthology, IEA based on KLK1 (Hsa), Klk1b3 (Rno); IEA based on KLK1 (Hsa)
- Il10: marker via orthology, IEA based on Il10 (Rno)
- Cyp4a12a: marker via orthology, IEA based on Cyp4a8 (Rno) | implicated via orthology, IEA based on CYP4A11 (Hsa)
- Ptpn1: marker via orthology, IEA based on Ptpn1 (Rno)
- Anxa1: marker via orthology, IEA based on Anxa1 (Rno)
- Cd14: implicated via orthology, IEA based on CD14 (Hsa)
- Corin: implicated via orthology, IEA based on CORIN (Hsa)
- Nos3: implicated via orthology, IEA based on NOS3 (Hsa), Nos3 (Rno) | marker via orthology, IEA based on Nos3 (Rno)
- Msx2: marker via orthology, IEA based on Msx2 (Rno)
- Agtr2: marker via orthology, IEA based on Agtr2 (Rno)
- Pdgfb: marker via orthology, IEA based on Pdgfb (Rno)
- Mmp1a: implicated via orthology, IEA based on MMP1 (Hsa)
- Lta: implicated via orthology, IEA based on LTA (Hsa)
- Hdac6 (histone deacetylase 6): marker via orthology, IEA based on Hdac6 (Rno)
- Akt1: implicated via orthology, IEA based on Akt1 (Rno)
- Sst: marker via orthology, IEA based on Sst (Rno)
- Cyp2r1: implicated via orthology, IEA based on CYP2R1 (Hsa)
- Arg1 (arginase, liver): implicated via orthology, IEA based on Arg1 (Rno)
- Oxtr: marker via orthology, IEA based on Oxtr (Rno)
- Gstm3: marker via orthology, IEA based on Gstm3 (Rno) | implicated via orthology, IEA based on GSTM1 (Hsa)
- Pparg: marker via orthology, IEA based on Pparg (Rno) | implicated via orthology, IEA based on PPARG (Hsa), Pparg (Rno)
- Cox5b (cytochrome c oxidase subunit 5B): marker via orthology, IEA based on Cox5b (Rno)
- Ace: implicated via orthology, IEA based on Ace (Rno); IEA based on ACE (Hsa)
- Lepr (leptin receptor): implicated via orthology, IEA based on LEPR (Hsa), Lepr (Rno); IEA based on Lepr (Rno)
- Hp: implicated via orthology, IEA based on HP (Hsa) | marker via orthology, IEA based on Hp (Rno)
- Qdpr: marker via orthology, IEA based on Qdpr (Rno)
- Alox5: implicated via orthology, IEA based on Alox5 (Rno)
- Serpina1e: marker via orthology, IEA based on SERPINA1 (Hsa)
- Npr3 (natriuretic peptide receptor 3): implicated via orthology, IEA based on NPR3 (Hsa)
- Resp18: implicated via orthology, IEA based on Resp18 (Rno)
- Ahr: marker via orthology, IEA based on Ahr (Rno)
- Cyp2j7: implicated via orthology, IEA based on CYP2J2 (Hsa)
- S1pr1: implicated via orthology, IEA based on S1pr1 (Rno)
- Kcnmb1: marker via orthology, IEA based on Kcnmb1 (Rno) | implicated via orthology, IEA based on KCNMB1 (Hsa), Kcnmb1 (Rno)
- Eif4g2: marker via orthology, IEA based on Eif4g2 (Rno)
- Cyp11a1: marker via orthology, IEA based on Cyp11a1 (Rno)
- Lep: implicated via orthology, IEA based on LEP (Hsa), Lep (Rno)
- Tgfb3: implicated via orthology, IEA based on TGFB3 (Hsa)
- Adcy5: marker via orthology, IEA based on Adcy5 (Rno)
- Cyp11b2: marker via orthology, IEA based on Cyp11b2 (Rno) | implicated via orthology, IEA based on CYP11B2 (Hsa), Cyp11b2 (Rno)
- Nppa (natriuretic peptide type A): implicated, TAS (Nppa<tm1Unc>) PMID:7839143 | marker via orthology, IEA based on Nppa (Rno)
- Cyp4a30b: implicated via orthology, IEA based on CYP4A11 (Hsa)
- Wnk1: implicated via orthology, IEA based on WNK1 (Hsa)
- Htra1 (HtrA serine peptidase 1): implicated via orthology, IEA based on HTRA1 (Hsa)
- Gja5: implicated via orthology, IEA based on Gja5 (Rno)
- Gnb3: implicated via orthology, IEA based on GNB3 (Hsa)
- Gnai2: marker via orthology, IEA based on Gnai2 (Rno)
- Mtr: implicated via orthology, IEA based on MTR (Hsa)
- Slc2a3: marker via orthology, IEA based on Slc2a3 (Rno)
- Eno1b: marker via orthology, IEA based on Eno1 (Rno)
- Atg7: marker via orthology, IEA based on Atg7 (Rno)
- Ccr5: implicated via orthology, IEA based on CCR5 (Hsa) | marker via orthology, IEA based on Ccr5 (Rno)
- Dbh: implicated via orthology, IEA based on DBH (Hsa) | marker via orthology, IEA based on Dbh (Rno)
- Cyp4a31: implicated via orthology, IEA based on CYP4A11 (Hsa) | marker via orthology, IEA based on Cyp4a1 (Rno)
- Pdgfrb (platelet derived growth factor receptor, beta polypeptide): marker via orthology, IEA based on Pdgfrb (Rno)
- Gsr: marker via orthology, IEA based on GSR (Hsa), Gsr (Rno)
- Ucn2: implicated via orthology, IEA based on UCN2 (Hsa)
- Mtpn: implicated via orthology, IEA based on Mtpn (Rno)
- Acsm3 (acyl-CoA synthetase medium-chain family member 3): implicated via orthology, IEA based on Acsm3 (Rno)
- Bmp2: marker via orthology, IEA based on Bmp2 (Rno)
- Apln: marker via orthology, IEA based on Apln (Rno)
- Hsd3b6: marker via orthology, IEA based on Hsd3b2 (Rno) | implicated via orthology, IEA based on HSD3B1 (Hsa)
- Crhr1: implicated via orthology, IEA based on Crhr1 (Rno)
- Rffl (ring finger and FYVE like domain containing protein): marker via orthology, IEA based on Rffl (Rno)
- Ins2: implicated via orthology, IEA based on Ins2 (Rno)
- Lox: implicated via orthology, IEA based on LOX (Hsa), Lox (Rno)
- Sod1: implicated via orthology, IEA based on SOD1 (Hsa) | marker via orthology, IEA based on SOD1 (Hsa), Sod1 (Rno)
- Opa1: marker via orthology, IEA based on Opa1 (Rno)
- Cd36: marker via orthology, IEA based on Cd36 (Rno)
- Ucn: marker via orthology, IEA based on UCN (Hsa)
- Slc5a2: implicated via orthology, IEA based on Slc5a2 (Rno)
- Arid1b: marker via orthology, IEA based on Arid1b (Rno)
- Atp2a3: marker via orthology, IEA based on Atp2a3 (Rno)
- Slc6a2: implicated via orthology, IEA based on SLC6A2 (Hsa)
- Nisch: implicated via orthology, IEA based on Nisch (Rno)
- Src (src proto-oncogene, non-receptor tyrosine kinase): implicated via orthology, IEA based on Src (Rno)
- Klk1b5: implicated via orthology, IEA based on KLK1 (Hsa), Klk1b3 (Rno); IEA based on KLK1 (Hsa) | marker via orthology, IEA based on Klk1 (Rno)
- Rgs4: marker via orthology, IEA based on Rgs4 (Rno)
- Ptgis: marker via orthology, IEA based on Ptgis (Rno) | implicated via orthology, IEA based on PTGIS (Hsa)
- Drd2: implicated via orthology, IEA based on DRD2 (Hsa)
- Casp8: marker via orthology, IEA based on Casp8 (Rno)
- Apoa1: marker via orthology, IEA based on Apoa1 (Rno)
- Cyp2c37: implicated via orthology, IEA based on CYP2C9 (Hsa)
- Alad: implicated via orthology, IEA based on ALAD (Hsa)
- Cyp4a14: implicated via orthology, IEA based on CYP4A11 (Hsa)
- Becn1: marker via orthology, IEA based on Becn1 (Rno)
- Mmp2: implicated via orthology, IEA based on MMP2 (Hsa) | marker via orthology, IEA based on Mmp2 (Rno)
- Mif: implicated via orthology, IEA based on Mif (Rno)
- Serpina1b: marker via orthology, IEA based on SERPINA1 (Hsa)
- Nr3c2: implicated via orthology, IEA based on NR3C2 (Hsa)
- Slc8a1: marker via orthology, IEA based on Slc8a1 (Rno) | implicated via orthology, IEA based on SLC8A1 (Hsa)
- Uts2: marker via orthology, IEA based on UTS2 (Hsa) | implicated via orthology, IEA based on Uts2 (Rno)
- Agxt2: implicated via orthology, IEA based on AGXT2 (Hsa)
- Cyp1b1: marker via orthology, IEA based on Cyp1b1 (Rno)
- Ccl5: marker via orthology, IEA based on CCL5 (Hsa)
- Bmal2 (basic helix-loop-helix ARNT like 2): implicated via orthology, IEA based on BMAL2 (Hsa)
- Cyp4a32: implicated via orthology, IEA based on CYP4A11 (Hsa) | marker via orthology, IEA based on Cyp4a1 (Rno)
- Fadd: marker via orthology, IEA based on Fadd (Rno)
- Alox12: marker via orthology, IEA based on Alox12 (Rno)
- Scnn1g: marker via orthology, IEA based on Scnn1g (Rno)
- Trhr (thyrotropin releasing hormone receptor): implicated via orthology, IEA based on TRHR (Hsa), Trhr (Rno)
- Ntm: implicated via orthology, IEA based on NTM (Hsa)
- Ren1: marker via orthology, IEA based on Ren (Rno) | implicated via orthology, IEA based on REN (Hsa), Ren (Rno)
- Ace2: marker via orthology, IEA based on Ace2 (Rno) | implicated via orthology, IEA based on ACE2 (Hsa)
- Prkca: implicated via orthology, IEA based on Prkca (Rno)
- Akt2: marker via orthology, IEA based on Akt2 (Rno)
- Adra2b: implicated via orthology, IEA based on ADRA2B (Hsa), Adra2b (Rno)
- Cyba: marker via orthology, IEA based on Cyba (Rno) | implicated via orthology, IEA based on CYBA (Hsa), Cyba (Rno)
- Tph2 (tryptophan hydroxylase 2): implicated via orthology, IEA based on Tph2 (Rno)
- Adora2a: implicated via orthology, IEA based on ADORA2A (Hsa)
- Ptgs2: implicated via orthology, IEA based on Ptgs2 (Rno)
- Adra1a: marker via orthology, IEA based on Adra1a (Rno) | implicated via orthology, IEA based on ADRA1A (Hsa)
- Hsd11b1: implicated via orthology, IEA based on HSD11B1 (Hsa)
- Aqp4: marker via orthology, IEA based on Aqp4 (Rno)
- Rgs5: marker via orthology, IEA based on Rgs5 (Rno)
- Itga9: implicated via orthology, IEA based on ITGA9 (Hsa)
- Cyp1a1: marker via orthology, IEA based on Cyp1a1 (Rno)
- C3: marker via orthology, IEA based on C3 (Rno)
- Cyp2j11: implicated via orthology, IEA based on CYP2J2 (Hsa)
- Nudt1: marker via orthology, IEA based on Nudt1 (Rno)
- App: marker via orthology, IEA based on App (Rno)
- Serpina1d: marker via orthology, IEA based on SERPINA1 (Hsa)
- Nr3c1: implicated via orthology, IEA based on Nr3c1 (Rno)
- Creb1: implicated via orthology, IEA based on Creb1 (Rno)
- Cyp4f14: marker via orthology, IEA based on Cyp4f1 (Rno)
- Myod1: marker via orthology, IEA based on Myod1 (Rno)
- Nherf1: marker via orthology, IEA based on Nherf1 (Rno)
- Gstm2: implicated via orthology, IEA based on GSTM1 (Hsa) | marker via orthology, IEA based on Gstm2 (Rno)
- Brca1: implicated via orthology, IEA based on BRCA1 (Hsa)
- Adrb3: implicated via orthology, IEA based on ADRB3 (Hsa)
- F11r: marker via orthology, IEA based on F11r (Rno) | implicated via orthology, IEA based on F11R (Hsa)
- Tbxas1: implicated via orthology, IEA based on Tbxas1 (Rno)
- Rag1: implicated via orthology, IEA based on Rag1 (Rno)
- Slc6a19: marker via orthology, IEA based on Slc6a19 (Rno)
- Mybph: implicated via orthology, IEA based on Mybph (Rno)
- Clcnka: implicated via orthology, IEA based on CLCNKB (Hsa)
- Ptgdr: marker via orthology, IEA based on Ptgdr (Rno)
- Cyp2j8: implicated via orthology, IEA based on CYP2J2 (Hsa)
- Esr2: implicated via orthology, IEA based on ESR2 (Hsa), Esr2 (Rno)
- Nphp3: implicated via orthology, IEA based on NPHP3 (Hsa)
- Bax: marker via orthology, IEA based on Bax (Rno)
- Hsd3b3: marker via orthology, IEA based on Hsd3b2 (Rno) | implicated via orthology, IEA based on HSD3B1 (Hsa)
- Clu: implicated via orthology, IEA based on CLU (Hsa)
- Cacnb2: implicated via orthology, IEA based on CACNB2 (Hsa)
- Foxp3: marker via orthology, IEA based on Foxp3 (Rno)
- Ada: implicated via orthology, IEA based on Ada (Rno)
- Aqp2: marker via orthology, IEA based on Aqp2 (Rno)
- Lpl: implicated via orthology, IEA based on LPL (Hsa)
- Chga: marker via orthology, IEA based on Chga (Rno) | implicated via orthology, IEA based on CHGA (Hsa)
- Dynll1: implicated via orthology, IEA based on Dynll1 (Rno)
- Actc1: marker via orthology, IEA based on Actc1 (Rno)
- Mmp7 (matrix metallopeptidase 7): marker via orthology, IEA based on Mmp7 (Rno)
- Tgfb1: marker via orthology, IEA based on TGFB1 (Hsa), Tgfb1 (Rno) | implicated via orthology, IEA based on Tgfb1 (Rno)
- Hsd3b9: implicated via orthology, IEA based on HSD3B1 (Hsa)
- Klk1b22: implicated via orthology, IEA based on KLK1 (Hsa), Klk1b3 (Rno); IEA based on KLK1 (Hsa) | marker via orthology, IEA based on Klk1 (Rno)
- H2-Aa: implicated via orthology, IEA based on HLA-DQA1 (Hsa)
- Kcna5 (potassium voltage-gated channel, shaker-related subfamily, member 5): marker via orthology, IEA based on Kcna5 (Rno)
- Tjp2: marker via orthology, IEA based on Tjp2 (Rno)
- Vegfa: implicated via orthology, IEA based on VEGFA (Hsa)
- Ednrb: implicated via orthology, IEA based on Ednrb (Rno)
- Sbf1: implicated via orthology, IEA based on Sbf1 (Rno)
- Hsd11b2: implicated via orthology, IEA based on HSD11B2 (Hsa), Hsd11b2 (Rno) | marker via orthology, IEA based on Hsd11b2 (Rno)
- Mtor: implicated via orthology, IEA based on Mtor (Rno)
- Atp1a1: implicated via orthology, IEA based on Atp1a1 (Rno)
- Gpx1: marker via orthology, IEA based on GPX1 (Hsa), Gpx1 (Rno) | implicated via orthology, IEA based on Gpx1 (Rno)
- Rela (Rela proto-oncogene, NFKB subunit): marker via orthology, IEA based on Rela (Rno)
- Fgf2 (fibroblast growth factor 2): marker via orthology, IEA based on Fgf2 (Rno)
- Htr1b: marker via orthology, IEA based on Htr1b (Rno)
- Ar: implicated via orthology, IEA based on Ar (Rno)
- Xrcc3: implicated via orthology, IEA based on XRCC3 (Hsa)
- Sts: marker via orthology, IEA based on Sts (Rno)
- Drd3: implicated via orthology, IEA based on Drd3 (Rno)
- Atp6ap2: marker via orthology, IEA based on Atp6ap2 (Rno)
- Fmo3: implicated via orthology, IEA based on FMO3 (Hsa)
- Cps1: marker via orthology, IEA based on Cps1 (Rno)
- Mmp9: marker via orthology, IEA based on MMP9 (Hsa), Mmp9 (Rno) | implicated via orthology, IEA based on MMP9 (Hsa)
- Cyp4a12b: implicated via orthology, IEA based on CYP4A11 (Hsa) | marker via orthology, IEA based on Cyp4a8 (Rno)
- Bad: marker via orthology, IEA based on Bad (Rno)
- Plcd1: marker via orthology, IEA based on Plcd1 (Rno)
- Th (tyrosine hydroxylase): implicated via orthology, IEA based on TH (Hsa) | marker via orthology, IEA based on Th (Rno)
- Ldha: marker via orthology, IEA based on Ldha (Rno)
- Cyp2c50: implicated via orthology, IEA based on CYP2C9 (Hsa)
- Slc6a3: marker via orthology, IEA based on Slc6a3 (Rno)
- Nppb: implicated via orthology, IEA based on NPPB (Hsa) | marker via orthology, IEA based on Nppb (Rno)
- Prlhr: implicated via orthology, IEA based on PRLHR (Hsa)
- Klk1: implicated via orthology, IEA based on KLK1 (Hsa); IEA based on KLK1 (Hsa), Klk1b3 (Rno) | marker via orthology, IEA based on Klk1 (Rno)
- Tacr3: implicated via orthology, IEA based on Tacr3 (Rno)
- Klk1b8: implicated via orthology, IEA based on KLK1 (Hsa) | marker via orthology, IEA based on Klk1 (Rno)
- Retn: implicated via orthology, IEA based on RETN (Hsa)
- Vcam1: implicated via orthology, IEA based on Vcam1 (Rno) | marker via orthology, IEA based on VCAM1 (Hsa), Vcam1 (Rno)
- Slc12a2: implicated via orthology, IEA based on Slc12a2 (Rno)
- Cyp2j5: implicated via orthology, IEA based on CYP2J2 (Hsa)
- Cyp2c29: implicated via orthology, IEA based on CYP2C9 (Hsa)
- Hspg2: marker via orthology, IEA based on Hspg2 (Rno)
- Ptk2b: marker via orthology, IEA based on Ptk2b (Rno) | implicated via orthology, IEA based on PTK2B (Hsa)
- Hk2: marker via orthology, IEA based on Hk2 (Rno)
- Eng: marker via orthology, IEA based on Eng (Rno)
- Il6 (interleukin 6): implicated via orthology, IEA based on IL6 (Hsa)
- Cdo1: marker via orthology, IEA based on Cdo1 (Rno)
- Ctf1: marker via orthology, IEA based on CTF1 (Hsa), Ctf1 (Rno)
- Klk1b26: implicated via orthology, IEA based on KLK1 (Hsa), Klk1b3 (Rno); IEA based on KLK1 (Hsa) | marker via orthology, IEA based on Klk1 (Rno)
- Casp3: implicated via orthology, IEA based on Casp3 (Rno)
- Ccl2: marker via orthology, IEA based on Ccl2 (Rno)

Identifier: DOID:10763
Synonyms: high blood pressure; high blood pressures; HTN; hyperpiesia; vascular hypertensive disorder
Parent terms: is a artery disease
Child terms with annotated genes: hypertension and brachydactyly syndrome (1); malignant hypertension (4); essential hypertension (46); secondary hypertension (79); hypertensive retinopathy (1); pulmonary hypertension (273); Pregnancy-Induced Hypertension (170)
